# LEUTX (leucine twenty homeobox)

Organism: Homo sapiens
Source: ChEA3 tissue library, fibroblast
Content: genes co-expressed with the factor in samples of this tissue

Co-expressed genes (300):
RP11-169K19.1 CDY15P AC005794.1 RP11-134L4.2 RP11-928F19.3 OR2U1P IGHV3-79 IGHVIII-26-1 GJA8 PRAMEF29P DDX39AP1 NMNAT1P1 AC073091.2 OR11G2 CTD-2593A12.2 ZNF847P RP11-43A1.1 RP11-169D4.3 IGHV3-63 OR52K1 IGHVIII-76-1 TRIM51DP RP11-588F10.1 RP11-632K21.6 RARRES2P6
RPS28P8 OR4B2P RP11-211N8.6 RP11-520H14.1 DPPA5P1 HMGB3P16 VN1R74P RP11-511P7.4 RP11-308N19.5 RP1-139D8.6 RP1-73A14.2 IFNA14 AC007322.1 TRBV5-7 NOS2P1 RP11-179H18.8 OR52P1 GAPDHP16 RP11-436P7.1 RP11-529P9.1 RP11-20E23.1 RP11-68D16.1 RP11-269M20.2 SOX5P1 CD1A
PRY RP11-336N8.1 ZDHHC20P2 RP11-536C10.17 PRY2 OR13D1 RAB28P4 ANKRD62P1 RP11-204E4.4 OR1E3 FXYD6P2 OR5H6 GCNT1P4 NCSTNP1 AGGF1P9 MTCO1P54 NLRP9P1 AC005033.6 RP11-652G5.1 NTF6B RP11-80F22.16 TMEM202 RP11-428I12.1 AC144838.3 MTND5P4
RP11-75N20.2 AC092162.2 CSF2RBP1 PGAM1P13 WFDC9 GIMAP3P RP11-643N23.1 RP11-547L9.1 RP11-383B24.3 PRAMEF32P RP11-40H19.1 OR11J5P SLC47A1P1 CTD-2117L12.3 RP11-676F20.2 MRPS18CP4 TMEM225 RP1-261G23.4 TBC1D3P3 RP11-80F22.8 OR4K6P HMHB1 VENTXP3 RP5-874C20.6 RPL23AP56
OR5AP2 FFAR3 VN1R7P RP1-69B13.2 TAAR7P RP11-10F11.2 RPSAP22 VN2R10P C1DP5 CTBP2P3 RP11-96C23.12 CTD-2537L20.1 PRYP6 CYP2C44 IGKV1OR1-1 RP11-382A18.3 COX6CP4 USP9YP19 OOSP1 RBMY1A3P DEFB107B C3orf85 VN1R8P AF241726.2 TMEM207
RP11-348M3.6 COX6B1P6 H3P41 CXADRP2 CIMIP7 FAM25EP LYZL4 RP11-690I21.3 RP11-701B6.1 OR2J1 RP11-51I5.1 RP11-191A15.1 E2F4P1 RP11-463J7.3 RP11-101E19.7 PRELID3BP1 CTD-2144E22.11 RP11-109G23.1 IGHVII-74-1 KRTAP3-4P XXBAC-BPGBPG34I8.1 CTC-457E21.10 CTD-2183H9.3 TRIM64DP FAM218BP
PDE6H FTH1P25 IGHV3-33-2 PSMB11 RP11-136I13.2 B3GALNT2P1 PRMT5P1 RP11-553L6.3 RP11-38J22.2 SRIP3 ATP5MGP5 PCDHA14 RP11-166N6.3 RNASE12 OR7E111P RP11-148O7.2 RBP3 PPP3R2 DYTN HSF5 PSMC1P6 RP11-183E9.2 PEBP1P3 RP11-114H7.2 RP11-296C13.1
RP13-492C18.2 HMGN1P11 RP5-964H19.4 FAM197Y6 RP4-576H24.2 HIGD1AP12 CT476828.11 CT476828.22 RNASEH1P2 MUC22 VN1R70P ATP5MGP7 RP11-123M21.2 CTD-2535P7.2 FAM90A28P RP11-460B17.1 PHB1P1 DEFB108B RP11-517B11.6 CYCTP SALL4P7 OR51B2 RP11-696N14.3 HMGB3P27 SSX14P
CTD-3105H18.5 RP11-280K24.6 SIGLEC17P LELP1 SPMIP7 AMMECR1LP1 RP11-44I10.5 RP11-536C10.22 TRIM49D1 FRG2JP OR5M14P CTD-2593A12.3 WFDC10A KRT36 KRTAP25-1 LILRP2 AC087499.7 RP11-528A10.1 CTD-2535P7.1 DEFB107A OR4A11P IGKV2-29 SCGB1A1 HNRNPRP2 PYDC1
LLPAC-136A2.1 CTD-2089O24.2 GYG1P3 RP11-600G3.1 IGHV3-30-2 RP11-841C19.4 RP11-643N23.2 OR5BP1P OR8K1 RP11-231E6.3 RP11-223J15.2 AC010141.8 RP4-717M23.2 MED15P7 AC018696.1 LL0XNC01-220B11.1 IGKV2D-19 NPPA RP11-219H23.1 C12orf42 RP11-31H5.1 ABCB11 AC017035.2 MTND1P6 ATP5MC1P7
RP11-544M22.3 CCND3P1 RSL24D1P3 CTD-2206N4.5 CTC-523E23.10 MTND1P27 RP11-420O16.2 TKTL1 RP6-159A1.2 VN1R12P OR8K4P DMP1 USP9YP29 RP11-288C17.1 KRT8P18 CH17-78J1.1 RP11-163O19.10 CH17-124M20.1 RBMY2XP RP11-747H7.1 KRT8P48 DMRTC2 RP11-632K21.7 GOLGA6C SLC28A1
CARS1P1 RP1-97D16.1 AC093787.1 RP11-216L13.21 ASS1P10 RP11-347C12.8 RBMY1D CDY18P HMGN1P20 GRAMD4P4 EIF5P2 TRIM49 DEFB108E TRIM51EP RP1-276J11.2 CD48 OR7L1P RP11-512G4.1 NXT1P1 TERF1P3 NEK2P4 PHKG1P4 TTTY25P RP11-598D12.2 SLC25A1P1
